Organism: Homo sapiens
Source: Harmonizome dataset DisGeNET Gene-Disease Associations
Set type: disease
Association: gene-disease associations curated from genetic association studies
Measurement: genetic association by data aggregation from genome-wide association and other genetic association studies

Genes (8):
- IL10 (interleukin 10)
- NAT2 (N-acetyltransferase 2)
- HLA-DMA (major histocompatibility complex, class II, DM alpha)
- NAT1 (N-acetyltransferase 1)
- ALDH2 (aldehyde dehydrogenase 2 family member)
- KNG1 (kininogen 1)
- FOXP3 (forkhead box P3)
- BDKRB2 (bradykinin receptor B2)

Gene set: Industrial Dermatosis
Link: https://www.disgenet.org/browser/0/1/0/C0086457
